Organism: Homo sapiens
Source: miEAA, NPInter mature

microRNAs (1):
- hsa-miR-106a-3p

microRNA set: RP11-181K12.2
